U4 snRNA 3'-end processing
Gallus gallus, Gene Ontology annotations

Any process involved in forming the mature 3' end of a U4 snRNA molecule.

Identifier: GO:0034475
Synonyms: U4 snRNA 3' end processing
Parent terms: is a snRNA 3'-end processing
Aspect: biological process
Evidence codes: IBA biological aspect of ancestor

Genes annotated directly: involved in, IBA (5):
EXOSC2, EXOSC3, EXOSC5, EXOSC6, EXOSC8
